Gene list: aorta thoracica smooth muscle
Species: Homo sapiens
Database: Harmonizome dataset TISSUES Text-mining Tissue Protein Expression Evidence Scores
Set type: tissue
Association: protein-tissue associations from automated text-mining of biomedical literature
Measurement: association by text-mining

Genes (283):
LSM1, UTS2R, FADS1, GUCY2C, NPR1, UTS2, EDNRA, PGM5, TAGLN, HRH1, EDN1, PLA2G4A, KCNMA1, TRPC6, AVP, PLA2G1B, MAPK14, KCNQ5, ITPR1, NPPA, GJA5, PXN, AKT1, NPR2, ITPR3,
GJA1, UCN, NOX1, MYLK, SRF, JUN, TRPC1, AFAP1, AFAP1L1, TRPC4, PTGFR, MYH11, AFAP1L2, PDGFB, PSMC6, CTTN, TRPC5, MYOCD, CALM3, CALM2, CALM1, ITGA2, KCNQ4, GJA4, SRC,
SLC9B2, MOSPD3, TRPC3, HOXA6, ADCY2, STIM2, HOXA4, EDN3, CRHR2, MAP3K9, SELENOT, P4HA1, SKI, P4HA2, CRHR1, XPNPEP3, FANCL, DNAH8, NPPC, TH, DGKE, VCL, NOTCH3, S100A11, NDRG4,
CDK2, SARDH, PURB, GRK4, CAV1, XPNPEP2, ARHGAP35, KNG1, C12orf57, GSS, CNN1, CPA2, ORAI2, CTNNBIP1, RBPJ, NOTCH4, CDX1, FOS, UCN3, ZYX, SVIL, SUPT20H, EDN2, MTX1, ACTB,
ACTG1, CRH, CDX4, HOXD9, INS, STC2, CIB1, INSR, UTRN, RYR1, CA4, TACC3, ERP29, RHOB, ORAI3, HOXA9, MYO1C, IGF1, DECR1, DGKZ, USF2, TPM4, PPP1R12A, ANGPTL6, MAPK8,
CAV2, HSPH1, RALB, SLC36A1, MYH10, MYEF2, CNGA2, JAG1, DGKA, AGTR1, AASDHPPT, MMP2, MS4A1, CALD1, FKBP1A, RALGDS, IFITM3, CDK4, BCAT1, GLB1, ATP5PF, TPM1, GJC1, MMEL1, FHL1,
CREG1, GSTA3, STIM1, GNAQ, GSTA4, ATP2C1, MMP9, GSTA2, GSTA1, PNPLA2, MTOR, GNB1, NOX4, PLOD2, DRD3, PLD2, GIT1, MAPK1, AKR1B1, SLC25A16, GRAP2, RPS6KB1, IGBP1, C19orf48P, ATF1,
HEY1, RNASEH2A, GMNN, S100A6, KAT5, SORL1, TRAF2, ELL, GRP, PFKM, MAPK3, CDC42, TRPM4, CCND1, CASP3, CACNA1H, ADRA2B, MMP10, CPM, SPP1, CREB1, S100A4, GRB2, GSTP1, NTS,
MME, PTGS2, DRD2, PDS5B, ARAF, NDUFB9, CAMKK2, ACD, SCNN1B, HOXA5, IGKV1-17, KCNJ11, DBH, MEIS1, IFITM2, CLCN3, ASNS, ABCC3, SCNN1G, ASIC1, ARF1, RPS6, AOC3, MVP, SGPL1,
KCNJ12, UCN2, PTGDR, GATA6, BCKDHB, P4HTM, NEXN, RGS2, AFDN, CACNA1G, HBEGF, CSNK2A1, PLOD1, S100A10, NPEPPS, KCNJ8, HOXA10, ELN, HEY2, APOD, MBTPS1, RNASEL, NAGA, PRKG1, PBX1,
PRKD1, PCNA, ARHGAP1, HDAC5, RYR3, CLCA4, ARRB2, VASP, SMAD3, ACTA2, PTH1R, ANXA6, NKX2-5, RFC2, ANXA7, PRKAR1A, SERPIND1, KEL, PI3, DAD1, PGF, TACR1, AKT3, PHB1, XPNPEP1,
NHERF1, TACR3, PTK2B, SCN5A, SOD2, TPM2, CLCA2, LAMP2
